squalene monooxygenase activity (GO:0004506)
Homo sapiens, miEAA, GO Annotations indirect mature

microRNAs (3):
- hsa-miR-205-5p
- hsa-let-7e-5p
- hsa-miR-335-5p
